# Evasion of Oncogene Induced Senescence Due to Defective p16INK4A binding to CDK4

Organism: Homo sapiens
Source: miEAA, miRPathDB Reactome mature

microRNAs (2):
hsa-miR-24-3p hsa-miR-155-5p
